GO term: positive regulation of glycolytic process
Species: Mus musculus
Database: Gene Ontology annotations
Description: Any process that activates or increases the frequency, rate or extent of glycolysis.
Identifier: GO:0045821
Synonyms: up regulation of glycolysis; up-regulation of glycolysis; upregulation of glycolysis
Parent terms: is a regulation of glycolytic process; is a positive regulation of purine nucleotide catabolic process; is a positive regulation of carbohydrate metabolic process; is a positive regulation of ATP metabolic process
Regulates: positively regulates glycolytic process
Child terms with annotated genes: positive regulation of glycolytic process through fructose-6-phosphate (1)
Aspect: biological process
Evidence codes: IDA direct assay; IEA electronic annotation; IMP mutant phenotype; ISO sequence orthology; ISS sequence or structural similarity; NAS non-traceable author statement; TAS traceable author statement

Genes annotated directly (18):
- Pfkfb1 (6-phosphofructo-2-kinase/fructose-2,6-biphosphatase 1): involved in, ISO (occurs in liver; positively regulates glycolytic process through fructose-6-phosphate) PMID:12230553
- Prkaa2 (protein kinase, AMP-activated, alpha 2 catalytic subunit): involved in, ISS; ISO
- Prxl2c (peroxiredoxin like 2C): involved in, ISS; IEA; ISO
- Htr2a (5-hydroxytryptamine (serotonin) receptor 2A): acts upstream of or within, IMP (positively regulates glycolytic process) PMID:17408640
- Zbtb20 (zinc finger and BTB domain containing 20): involved in, IMP PMID:28327662
- Src (src proto-oncogene, non-receptor tyrosine kinase): involved in, IDA PMID:35263589
- Slc4a4 (solute carrier family 4 (anion exchanger), member 4): acts upstream of, IMP (occurs in astrocyte of the cerebral cortex; occurs in hippocampal formation) PMID:21976511; ISO
- Ifng (interferon gamma): involved in, IDA (occurs in bone marrow macrophage; occurs in microglial cell) PMID:29061364
- Mlxipl (MLX interacting protein-like): involved in, IMP PMID:15118080; IEA; ISO
- Prkaa1 (protein kinase, AMP-activated, alpha 1 catalytic subunit): involved in, ISS; ISO; IEA
- Arnt (aryl hydrocarbon receptor nuclear translocator): acts upstream of, ISO
- Hif1a (hypoxia inducible factor 1, alpha subunit): acts upstream of, ISO
- Ppp2ca (protein phosphatase 2 (formerly 2A), catalytic subunit, alpha isoform): involved in, ISO PMID:7592845
- Gapdhs (glyceraldehyde-3-phosphate dehydrogenase, spermatogenic): involved in, TAS PMID:15546993
- Mtor (mechanistic target of rapamycin kinase): involved in, NAS PMID:20670887
- Rptor (regulatory associated protein of MTOR, complex 1): involved in, NAS PMID:20670887
- Mlst8 (MTOR associated protein, LST8 homolog (S. cerevisiae)): involved in, NAS PMID:20670887
- Gpd1 (glycerol-3-phosphate dehydrogenase 1 (soluble)): acts upstream of or within, IMP PMID:11147825

Genes annotated directly: involved in, ISO (7):
- App (amyloid beta precursor protein)
- Esrrb (estrogen related receptor, beta)
- Gck (glucokinase)
- Ins1 (insulin I)
- Ins2 (insulin II)
- Myc (Myc proto-oncogene, bHLH transcription factor)
- Uchl1 (ubiquitin carboxy-terminal hydrolase L1)

Genes annotated directly: involved in, IEA; ISO (4):
Igf1, Insr, P2rx7, Psen1

Complexes and other annotated entities (1):
- mTORC1 complex: involved in, NAS PMID:20670887
